Organism: Rattus norvegicus
Source: miEAA, GO Annotations indirect mature

microRNAs (8):
- rno-miR-212-3p
- rno-miR-652-3p
- rno-miR-19b-3p
- rno-miR-350
- rno-miR-34a-3p
- rno-miR-132-3p
- rno-miR-29a-3p
- rno-miR-34a-5p

microRNA set: neuronal stem cell population maintenance (GO:0097150)
